Relations of Homo sapiens SYCP3 in curated interaction databases, through Pathway Commons

SYCP3 interacts with ARFGEF2 (HPRD) [PMID 12759374]; ATR (BioGRID) [PMID 31043422]; BLK (IntAct/BioGRID) [PMID 28514442, 33961781]; BRCA1 (BioGRID) [PMID 31043422]; BRCA2 (IntAct) [PMID 22116401]; C14orf119 (IntAct/BioGRID) [PMID 32296183]; CDC37 (IntAct/BioGRID) [PMID 32296183]; G3BP1 (BioGRID) [PMID 26777405]; LIG4 (BioGRID) [PMID 22990118]; MDC1 (BioGRID) [PMID 31043422]; NXF1 (IntAct/BioGRID) [PMID 32296183]; PABPC1 (HPRD) [PMID 11591653]; PSMA8 (BioGRID) [PMID 31437213]; REC8 (BioGRID/HPRD) [PMID 12759374]; SCML2 (BioGRID) [PMID 31043422]; SMC1A (BioGRID) [PMID 12759374]; SMC3 (BioGRID/HPRD) [PMID 12759374]; SUMO2 (IntAct/DIP) [PMID 20534433]; SYCP2 (BioGRID) [PMID 30657449]; TP53 (DIP) [PMID 20534433].
SYCP3 is in a complex with SYCE1 (IntAct) [PMID 14681455, 27142324, 34373646]; SYCE2 (IntAct) [PMID 14681455, 27142324, 34373646]; SYCE3 (IntAct) [PMID 14681455, 27142324, 34373646]; SYCP1 (IntAct) [PMID 14681455, 27142324, 34373646]; SYCP2 (IntAct) [PMID 14681455, 27142324, 34373646]; TEX12 (IntAct) [PMID 14681455, 27142324, 34373646].